Organism: Homo sapiens
Source: Gene Ontology annotations
Aspect: biological process
Evidence codes: IDA direct assay

Genes annotated directly (2):
- A2M (alpha-2-macroglobulin): involved in, IDA PMID:12538697
- SERPING1 (serpin family G member 1): involved in, IDA PMID:10946292

GO term: negative regulation of complement activation, lectin pathway
Any process that stops, prevents, or reduces the rate of complement activation by the lectin pathway.
Identifier: GO:0001869
Synonyms: down regulation of complement activation, lectin pathway; down-regulation of complement activation, lectin pathway; downregulation of complement activation, lectin pathway; negative regulation of complement cascade, lectin pathway
Parent terms: is a regulation of complement activation, lectin pathway; is a negative regulation of innate immune response; is a negative regulation of complement activation
Regulates: negatively regulates complement activation, lectin pathway
